# platelet alpha granule membrane

Organism: Homo sapiens
Source: Gene Ontology annotations
Aspect: cellular component
Evidence codes: IDA direct assay; TAS traceable author statement

The lipid bilayer surrounding the platelet alpha granule.

Genes annotated directly (3):
- SELP (selectin P): located in, IDA PMID:15297306; TAS
- SPARC (secreted protein acidic and cysteine rich): located in, IDA PMID:1737102
- SNCA (synuclein alpha): colocalizes with, IDA PMID:12239163

Genes annotated directly: located in, TAS (14):
- APLP2 (amyloid beta precursor like protein 2)
- CD109 (CD109 molecule)
- CD36 (CD36 molecule (CD36 blood group))
- CD9 (CD9 molecule)
- CYB5R1 (cytochrome b5 reductase 1)
- ITGA2B (integrin subunit alpha 2b)
- ITGB3 (integrin subunit beta 3)
- LHFPL2 (LHFPL tetraspan subfamily member 2)
- LY6G6F (lymphocyte antigen 6 family member G6F)
- PCDH7 (protocadherin 7)
- PECAM1 (platelet and endothelial cell adhesion molecule 1)
- PHACTR2 (phosphatase and actin regulator 2)
- SYTL4 (synaptotagmin like 4)
- TMX3 (thioredoxin related transmembrane protein 3)

Identifier: GO:0031092
Synonyms: platelet alpha-granule membrane
Parent terms: is a secretory granule membrane; part of platelet alpha granule
